Organism: Xenopus tropicalis
Source: Gene Ontology annotations
Aspect: molecular function
Evidence codes: IEA electronic annotation

Genes annotated directly: enables, IEA (4):
- kcnj3 (potassium inwardly rectifying channel subfamily J member 3)
- kcnj6 (potassium inwardly rectifying channel subfamily J member 6)
- kcnj9 (potassium inwardly rectifying channel subfamily J member 9)
- kcnj5 (potassium inwardly rectifying channel subfamily J member 5)

GO term: G-protein activated inward rectifier potassium channel activity
Enables the transmembrane transfer of a potassium ion by an inwardly-rectifying voltage-gated channel, where the inward rectification is due to a voltage-dependent block of the channel pore by a G protein. An inwardly rectifying current-voltage relation is one where at any given driving force the inward flow of K+ ions exceeds the outward flow for the opposite driving force.
Identifier: GO:0015467
Synonyms: G protein activated inward rectifier potassium channel activity; G protein enhanced inward rectifier potassium channel activity; G-protein enhanced inward rectifier potassium channel activity; G-protein-activated inward rectifier potassium channel activity; G-protein-enhanced inward rectifier potassium channel activity
Parent terms: is a inward rectifier potassium channel activity
